Organism: Saccharomyces cerevisiae S288C
Source: Gene Ontology annotations
Aspect: biological process
Evidence codes: IEA electronic annotation

Genes annotated directly (2):
- HO (Hop): involved in, IEA
- VMA1 (H(+)-transporting V1 sector ATPase subunit A): involved in, IEA

GO term: protein splicing
The post-translational removal of peptide sequences from within a protein sequence.
Identifier: GO:0030908
Parent terms: is a protein processing
Child terms with annotated genes: intein-mediated protein splicing (2)
